regulation of meiosis I
Saccharomyces cerevisiae S288C, Gene Ontology annotations

Any process that modulates the rate, frequency, or extent of meiosis I, a cell cycle process comprising the steps by which a cell progresses through the first phase of meiosis, in which cells divide and homologous chromosomes are paired and segregated from each other, producing two daughter cells.

Identifier: GO:0060631
Parent terms: is a regulation of meiotic nuclear division
Regulates: regulates meiosis I
Child terms with annotated genes: positive regulation of meiosis I (2); negative regulation of meiosis I (1); regulation of meiosis I spindle assembly checkpoint (1)
Aspect: biological process
Evidence codes: IDA direct assay; IGI genetic interaction; IMP mutant phenotype

Genes annotated directly (1):
- CLB1 (B-type cyclin CLB1): involved in, IDA PMID:18423199; IGI with SPO12 PMID:24223874; IGI with ESP1 PMID:24223874; IMP PMID:24223874

Further genes annotated to more specific terms (4):
- KRE28 (Kre28p)
- SUM1 (Sum1p)
- CDC7 (serine/threonine protein kinase CDC7)
- DBF4 (protein serine/threonine kinase activating protein DBF4)
